# (R)-2-hydroxyglutarate dehydrogenase activity

Organism: Bos taurus
Source: Gene Ontology annotations
Aspect: molecular function
Evidence codes: IEA electronic annotation; ISS sequence or structural similarity

Catalysis of the reaction: (R)-2-hydroxyglutarate + acceptor = 2-oxoglutarate + reduced acceptor.

Genes annotated directly (1):
- D2HGDH (D-2-hydroxyglutarate dehydrogenase): enables, IEA; ISS

Further genes annotated to more specific terms (1):
PHGDH

Identifier: GO:0051990
Synonyms: D-2-hydroxyglutarate dehydrogenase activity
Parent terms: is a oxidoreductase activity, acting on CH-OH group of donors
Child terms with annotated genes: (R)-2-hydroxyglutarate (NAD+) dehydrogenase activity (1)
